Anti-N-Methyl-D-Aspartate Receptor Encephalitis
Homo sapiens, DisGeNET, all sources

UMLS: C2986717
Class: Disease or Syndrome

Score below 0.1, mostly text-mined (43):
CSF2, GRIN1, LAMC2, MOG, IL17A, CRP, AQP4, CHI3L1, HLA-DRB1, IL6, S100B, TNF, CXCL13, SMUG1, CNTNAP2, RBM45, ALB, APOA1, C3, CSF1, CSF3, CST3, ENO2, GRIN2B, HLA-DQA1,
HMGB1, IFNG, IL10, POMC, PRODH, SELL, SPP1, TAF1, TNFSF13, DPM2, LGI1, RALGPS1, ANP32B, TNFSF13B, SHANK3, NLRP3, MIRLET7B, ECT
